# L-alanine:2-oxoglutarate transaminase activity

Organism: Homo sapiens
Source: Gene Ontology annotations
Aspect: molecular function
Evidence codes: IDA direct assay; IEA electronic annotation; NAS non-traceable author statement

Catalysis of the reaction: L-alanine + 2-oxoglutarate = pyruvate + L-glutamate.

Genes annotated directly (2):
- GPT2 (glutamic--pyruvic transaminase 2): enables, IDA PMID:11863375; IEA
- GPT (glutamic--pyruvic transaminase): enables, IDA PMID:11863375; NAS PMID:1931970; IEA

Identifier: GO:0004021
Synonyms: L-alanine:2-oxoglutarate aminotransferase activity
Parent terms: is a L-alanine:oxo-acid transaminase activity
